GO term: regulation of macroautophagy
Species: Danio rerio
Database: Gene Ontology annotations
Description: Any process that modulates the frequency, rate or extent of macroautophagy.
Identifier: GO:0016241
Synonyms: regulation of starvation-induced autophagy
Parent terms: is a regulation of autophagy
Regulates: regulates macroautophagy
Child terms with annotated genes: positive regulation of macroautophagy (15); negative regulation of macroautophagy (6); regulation of reticulophagy (2); regulation of autophagosome maturation (7); regulation of mitophagy (4)
Aspect: biological process
Evidence codes: IEA electronic annotation

Genes annotated directly (2):
- tsc2 (TSC complex subunit 2): involved in, IEA
- gba1 (glucosylceramidase beta 1): involved in, IEA

Further genes annotated to more specific terms (22):
ambra1a, ambra1b, clec16a, ddrgk1, fkbp4, phf23a, phf23b, rab3gap1, rubcn, scoca, scocb, sesn3, sesn4, smcr8b, snx30, sting1, tbc1d25, tmem39a, ufl1, usp30, wdr24, wdr45
